# adult-onset leukoencephalopathy without lacunae

Organism: Rattus norvegicus
Source: Alliance of Genome Resources disease annotations
Evidence codes: IEA electronic annotation

A leukodystrophy characterized by a diffuse vascular leukoencephalopathy without lacunar infarct and a hippocampal type of memory defect with onset in the sixth to seventh decade that has material basis in heterozygous mutation in the LAMB1 gene on chromosome 7q31.

Associated genes (1):
- Lamb1 (laminin subunit beta 1): implicated via orthology, IEA based on LAMB1 (Hsa)

Identifier: DOID:0070722
Synonyms: leukoencephalopathy without lacunae, adult-onset; LUCAO
Parent terms: is a autosomal dominant disease; is a leukodystrophy
